GTPase NRas (NRAS)
Therapeutic Target Database, clinical trial target

Gene: NRAS
Synonyms: Transforming protein N-Ras; HRAS1
Class: Small GTPase
Function: Ras proteins bind GDP/GTP and possess intrinsic GTPase activity.

Drugs by highest clinical status
Phase 2: Mutant ras vaccine; GI-4000; Reovirus (modulator); Salirasib (antagonist)
Discontinued in Phase 2: Perillyl alcohol (modulator)
Investigative: KA-10X (antagonist); APC-300 (inhibitor)
